Gene set: emboliform nucleus, left
Species: Homo sapiens
Database: Harmonizome dataset Allen Brain Atlas Adult Human Brain Tissue Gene Expression Profiles
Set type: tissue
Association: gene-tissue associations by differential expression of gene across tissues
Measurement: gene expression by microarray

High expression (1642):
LINC02901, CYP4B1, ITIH6, DEFB4A, HCAR2, SLC34A2, P2RY14, KISS1, CLDN7, GPR17, AMBN, ERVV-1, IFNA1, ARSF, ZNF624, OR2H2, LTBR, DMBT1, SNX29, APCS, MAGEB1, MUSTN1, NEU4, TDRD10, NOS3,
OR6W1P, DPM2, CDHR5, AURKC, CPA3, NOL7, CSAG4, PACS2, GIMAP7, LOC100129455, TMEM125, SMCO3, KRTAP8-1, PRR20A, PKP4, LIPN, EIF3B, RNASE2CP, VSIG1, GPR148, MTND4P12, OR6M1, QRFP, MMP19, CD4,
GSN, RGS5, AMFR, SEMA3G, RNASE13, PSMC2, LOC100130264, OR10A2, ADGRF5, LRRC10, AADACL3, AGGF1, UMOD, RTL3, TBX1, NTMT2, CXCL3, CAVIN1, SEMG1, MUC1, ELP5, LINC00479, NOX5, SLCO6A1, TSGA13,
OR5AP2, CARMN, CDK5R2, GPR3, MS4A15, TRIM42, KCNJ2, FSCN2, MISP, UGT2B17, TIMM50, MAP6D1, GABRR3, SLC34A1, CASP5, SLC22A23, CD27-AS1, CCDC166, CYP3A4, TAS2R41, ELOA3P, EMILIN2, ITIH5, TSGA10IP, TMPRSS11E,
SLC22A12, PROSER3, GJA9, SLC1A7, FFAR4, USP31, NEDD4, VWA7, ENPP7, MARCKSL1, C12orf75, ARRDC1-AS1, TBXAS1, MTURN, CTTN, CRTC3, CXCL12, DUSP16, PCDHA13, TSACC, PIP, CAV1, PCP2, LZTS2, OR4A15,
SMOC1, CNDP1, FNTB, CDA, DLX3, TM6SF2, SLC5A4, S1PR4, ODAD1, TRAK2, SIGLEC15, DCAF12L2, CHADL, C1orf198, PSG7, OR2T6, UBE2G1, ALX1, CTTNBP2, PODXL, DEFB124, TMEM95, PROM2, CARD14, CSAG1,
UBE4A, DLL1, HAND2, LMOD1, ALDH3B1, RDH16, RTP2, GALNT15, SLC16A1, SIRT2, LINC01061, ZNF252P-AS1, ALDOB, CDK18, SRC, DNM2, STX4, TAS2R60, UNC93B5, CLEC17A, ITPRID1, ATOSB, ETS1, RAI14, OR11H4,
PDGFRB, OR9A2, DFFA, AGPAT4, ENTPD5, TRIM40, FIMP1, SFTPB, TRPV5, PADI4, FAM222A, SFMBT1, NSUN4, CDKN2A, ASB10, PIK3C2B, SNX1, PNPT1, CD3D, OR2T12, SHROOM4, NRBP2, TRIM38, PRKCSH, C11orf24,
FOXC1, LHFPL7, OR5K3, SYNJ2, HMX1, LOC646938, THAP8, LINC01191, OTUD7B, STAMBP, DNHD1, CDCA3, CADM4, TRIM16L, TMEM88, NDE1, ACBD5, TMEM59, CYTH1, ATP4B, ITGA1, OR2T33, ZNF488, APBB2, ARHGAP11B,
IL36A, ABHD5, SLC19A3, ENG, FLJ13224, FRMD4B, UGT3A1, SLC48A1, TUBG1, MICALL1, HARBI1, MUC6, UGT1A9, NPCDR1, ST6GALNAC1, PLEKHH2, OR2A14, RTF2, TNS2, RAB7B, FMO1, FOXF2, LRRC32, HMSD, SAA1,
RASSF2, LAMP1, PLCL1, RGL3, TMEM179B, BMP10, S1PR3, GPER1, HAGLR, B4GALNT2, MTMR2, BIN3-IT1, SPART-AS1, CTNNA1, ACTN4, KRTAP10-10, TMEM171, PLIN3, NIPAL4, ARHGAP21, ERAP2, TEX46, GIMAP6, SRD5A3, LINC01278,
SLC6A6, BAMBI, SUOX, SLC9B1, KLHL29, IL26, ARHGEF37, SPACDR, DPYSL5, COLEC10, LZIC, TRPM6, ATP10A, TRAPPC10, NPY4R, LIPE, SLC11A2, CPOX, CHIA, CLDND1, ALAS2, COBLL1, MARVELD2, FMNL2, SAMD8,
SHH, LOXHD1, MDM2, TMEM63A, WDR12, DICER1, NAGLU, CA5A, OTOP2, PNKP, GJC2, IQCF2, OOEP, TMEM179, ZNF428, CFH, ARL8A, MXRA5, PLCB3, SLC2A1, OLFML2A, COL16A1, TNFRSF21, CES1, SNX18,
TMC4, MAJIN, LOC401357, FLJ45482, ZNF592, ERMP1, TJAP1, CENPU, FAM215A, R3HDML, FAN1, MYRF, KCNQ1OT1, EPAS1, CAPN3, PSEN1, TCFL5, KRTAP10-5, VSIG2, SNRPGP15, CMC2, ST3GAL4, SLC12A2, GHRL, EIF1,
DPYD, TMTC4, CCL15, OR2T27, CARD6, GPC2, LOC645195, PEX11G, PRELP, TP53INP2, LCNL1, WNT2B, PREX1, SGMS1, SLC28A1, HEMK2, MAP4K1, AOC2, URB1, EFS, SPANXA2-OT1, NCKAP5, PECAM1, OLMALINC, COL6A5,
PEX5L, ZBTB47, CDH26, PTGDS, S100A5, PLEKHG2, LOC644450, SLCO3A1, WDFY3-AS2, GLTP, COPS2, JPT2, KIF5B, SLC5A11, PLPP2, WWC3, LOC728533, WNK1, ANAPC5, BLOC1S1, TMEM167B, LOC732272, ENGASE, ABL1, TASOR,
APLP1, SGCD, SELENOW, DYNC1I2, LOC100128288, CYP3A43, CNPY2, CARNS1, MYLK, CASP4, TMEM134, ADAMTS4, ASCC2, CASP10, ADAM10, WSB1, HSPA1A, DYNC1I2P1, FLJ23867, NUDT5, ADGRL4, GUCY2GP, ARHGAP22, PRKACG, LOC441528,
MAFIP, KLK4, INS, PLAAT3, ITPR3, POLR1HASP, WIPF1, TMEM140, DAZAP2, GAL3ST1, HIGD1B, KPLCE, PIEZO2, HSD17B4, ZC3H10, CDKN1C, ADIPOR1, INSL3, TLX2, CPD, ZNF731P, ABCG2, CTNS, OR2M1P, HOXC12,
KLF3, SILC1, MYBPC1, PLA2G4C, NUDT19, SLC38A12, TMEM44, TRMT61A, HSD17B3, ZNF691, GK5, AIF1L, ADSS2, MGME1, SLC35A5, USP38, FLI1, TMEM63B, OLFML1, STMN4, IP6K3, NKX6-2, TRAF4, CD1B, GXYLT2,
FAR1, FHL5, UGT2B10, SLC38A3, MYO9B, ANKRD18A, IZUMO4, THBS2, GMNC, BGN, NCKAP1L, MVB12B, LAMA4, BNIP3L, MFAP3L, PROX2, FLT4, SMAD6, LOC440570, DENND5A, NEO1, MIEN1, RNF13, ELN, TMEM170A,
MILR1, LPAR6, ZSWIM8, ATP6V0A2, DTX3L, PPP1R14A, ZDHHC20, GBA3, ANXA2R, SEPSECS, IRAK2, COL9A3, SLAIN1, LGALS9B, RBM28, DLC1, TXLNGY, PIGT, ANGPTL2, PYROXD2, ANGEL1, FAM194C, DNAJC1, CDKN1A, TAOK2,
BICRA, CYP27A1, INTS13, KCTD7, SLC52A1, DOCK9, ARPC5, TF, OR4N2, IKZF4, GGTLC2, CMC4, FA2H, CCNE2, ZSCAN20, A1BG, ASAH2, SERINC5, MEX3D, ATG14, RNASE1, RASSF10, PLA2G7, IQGAP1, DQX1,
TBX19, IL37, USH1C, ROPN1, FOXA2, FOXI3, MPC1, LIMCH1, ANLN, POPDC1, IRF8, C9orf78, UGT8, SLF2, MEGF10, CMTM5, HIP1, MED11, PRR21, TNFSF10, PARP12, GUCD1, SLC17A4, CERS1, NPHP3,
MYOF, SERHL, HOMEZ, PLD1, SCAMP4, SLC14A2, MAP4K5, HBEGF, ZNF35, SNAI3, ASB12, KLK6, GALNS, POLR3D, AFDN-DT, ALG12, SDHCP2, CHST2, TBX15, GCA, SEC14L5, PARVG, TFPI, MTLN, PADI2,
TMEM184B, LOC90246, ZKSCAN1, EYA2, NDST1, MATN1, SPTLC2, MIR3667HG, LCE3B, CRYAB, KRTAP4-12, PPP1R14B, INVS, ERMN, SLC36A3, RNF151, HCN2, CFAP97D1, GLIPR1L2, TESK2, CHKA, OR13C4, HERC2P2, MYO1E, LYZL1,
SLC35E3, CAV2, PLP1, ZBTB37, RRP1B, C19orf44, ACVRL1, MROH7, LIMD1, ATP11A, HSPA2, FBXO38, NDUFV3, HTR1B, SNX19, TMEM165, MOCS1, FAAH, METAP1D, ZEB2, HDAC1, S100B, MAB21L3, KRT83, KCTD18,
ADCY4, BHLHA15, OR13H1, SLC25A29, CD248, CUTC, PIP4K2A, PLOD3, OTUD6A, CNTNAP4, UPK2, BHLHE41, B3GNT3, LRRC63, TMEM167A, CPM, PAK2, AAMDC, NDRG1, OTULIN, RNF125, PCSK6, OR4D2, CST2, TLR10,
RFFL, TMC8, AGO3, PPP1R3B, FLT1, PXK, LEMD2, TCHP, MROH5, ABTB2, CRNN, SETMAR, SGK2, RBMY1A3P, RRBP1, CEBPE, BACE1, PMP22, MYO3A, RBM19, FOXL1, SLC46A3, FAM13C, NDUFS7, TBC1D5,
TP73, ERBB3, GIMAP8, PBLD, RASGRP3, CFHR3, KCNV2, ACTMAP, MCM7, PTPRH, ASB18, SUPT20H, NES, TIMM8A, AZU1, LOC401131, DYNC1LI2, SAR1B, RWDD1, FAM124A, RIPPLY1, FTSJ3, DOCK1, OR4X2, ACTRT1,
AGPAT4-IT1, OCLN, TCF12, TMPPE, SEC24C, FMOD, PNRC2, SSX2B, DOCK10, TIMMDC1, SCLY, KLLN, ENPP2, GORASP1, ACP4, TAS2R50, NUDT8, EMCN, NID2, MFRP, ZNF664, LIPC, OR2T34, BACE2, PDE8A,
FIRRE, WDFY2, SOX13, NET1, TCN2, OR6K2, TBX6, LOC441455, KNOP1, ABHD12, COLEC12, ABCD3, LINC01001, MORC1, TACSTD2, STX16, MDM4, PPCDC, ELOVL7, DIPK2B, MEGF6, ACTL8, OR7E24, FGD4, SLC25A13,
CSPG4, HCCAT5, ATIC, CA14, PABPC4L, SLC7A2, CXADRP3, ST6GALNAC3, RSRP1, FOXN4, ADAMTS14, ATP10B, ICAM2, SLC52A3, TMEM168, VAMP3, ACSL1, DPRX, OR10A5, RHOB, OTC, SLC31A2, DBNDD2, PGAP2, ERG,
SIPA1, PDCL3, PALD1, KLHL21, ADH4, TBC1D12, AIM2, TMA16, PLA2G2D, LIG3, LRRC52, INHBB, ZNF18, ITGB5, C1GALT1, GINS4, SCNN1B, NR0B2, IFIT2, AMZ1, LOC441454, SNX22, VASH1, MYO6, SMIM10,
RUNX3, RRAS, ZNF317, SLC4A2, FGF7P3, FRYL, AHSA2P, ZNF354C, LSR, MFN2, NOSTRIN, GAL3ST4, PRRG1, SPG21, ZNF385A, TMEM139, ABCA8, MRGPRE, DEFB118, DIXDC1, STXBP3, SZRD1, HADHB, ID1, KICS2,
IGFBP7, CYP2J2, TMEM273, COX7B, EDIL3, OR8U9, UBL3, PMPCB, FAM149B1, PPP1R15B, SSUH2, PAQR4, TNFRSF10A, ECSCR, SECISBP2L, YIF1A, SORT1, FAM178B, SMTNL2, PSMB9, PTMA, GPM6B, FBXO32, IWS1, PARP1,
CASP12, SFT2D1, MRGPRX4, ENDOD1, EPB41L2, SPP1, FOXS1, KIAA1755, BBIP1, KRTAP1-4, GM2A, KCNQ1DN, PPIF, CD34, GNAI1, PRDM11, TJP3, OBP2B, LETR1, NEMP2, SLC25A47, HDLBP, EMC10, DPY19L1, SGK3,
A2M, CCDC159, ZNF708, TMC7, SH3TC2, CLEC3B, ZSCAN32, SP140, CCDC50, ASCL1, QDPR, GNAI3, MOBP, DMRTC2, CYP17A1, TRIM56, FOXD1, SPRTN, GAB1, USP30-AS1, DSE, BOLA3, ARHGAP17, PEX10, NFE2L3,
ZFP62, MEFV, KIFC1, KIAA2013, MFNG, MYH11, UBA3, INTS14, GJB7, ASAH1, TTLL7, IL3RA, DHX34, FAM53B, CDC5L, LINC00442, RAB9A, FGFR2, MIER2, NPHS2, SLC44A1, MOSPD2, PRR29, CORO2B, OR4X1,
HEG1, MRPL21, TMEM98, ELAPOR2, LOC100131943, C10orf90, KRTAP3-2, SPINK8, C10orf53, AMPD3, CDK19, DMRTA2, CHMP4C, SYK, TCEANC2, ARHGAP23, TMEM204, LOC145783, CCND1, RAPGEF3, MAG, IL2RB, CTTNBP2NL, CHMP6, STIMATE,
ADAM8, EFNA4, HNRNPF, PNN, KCNJ14, PAQR8, C18orf54, PDE6D, DAAM2, SMTNL1, RILPL1, ENPP4, FABP1, ELOVL2, SCARB2, FBLN2, CHRAC1, KLC1, LINC00174, KCNE5, RDX, RABEP1, HMOX1, NUDT12, DMRT2,
STX8, RBPJ, PLEKHG1, LIPA, STK3, BEST1, POLD4, KCND1, ITGAD, CENPBD1P, ARLN, NPAS4, PLXNB3, DTNB, COL4A1, COXFA4L2, MTUS1, CPQ, CERS2, REEP3, ANP32BP1, TCP11L2, NFASC, MFAP4, ADAM33,
GLYAT, HIP1R, CEP104, PACC1, CATSPER4, TMEM255B, ICAM4, LRP2, KRT4, SLC35B2, FEZ1, HOXD1, TIGD4, ANKRD40, AGA, HYAL2, DCTN4, PDGFA, SERPINE1, HAP1, FCGR1A, ACKR4, PIK3R6, TMC6, MYH9,
KCNK5, INHBE, PRTG, SEPTIN10, TBX2, PIGM, TMEM174, CDPF1, GHRHR, MUC12, SPATA31J1, SPN, CEBPA-DT, PPDPF, MYADML2, OR52B6, P2RY8, PHLDB1, CEACAM1, FGD5, PREX2, CRIP1, DUS3L, DENND11, NAT1,
PDZD8, FBXO24, PAPSS1, RNF213, CSH1, SPAG9, NENF, BCAS1, NOC3L, ACR, OR10G2, H2AX, TAGLN, ZCCHC24, PGGHG, EPN2, QTRT2, FGR, WDFY4, ADIPOR2, CPZ, COL9A1, POLR2J, SCARF1, STRADB,
TOP1MT, EIF2D, ROGDI, LOC100132062, OAS2, BET1L, SLC9B1P1, LOC100132977, IRAK3, RECQL5, EFCAB14, MACF1, FKBP15, GGACT, NDUFAF3, NEK3, RPP25, ECHDC1, ATP1A1-AS1, COQ2, LANCL1, TMBIM1, OR51A7, TAS1R1, LAT2,
GEMIN8, HHLA2, GNPTG, LOC401021, NCR1, SYPL1, CD22, COL8A1, RELL1, TLK2, RPL34-DT, RNF141, CCM2L, EDNRA, CC2D1B, PRR23A, C19orf48P, SPAST, LOC100131564, STX2, PICALM, LOC100507530, SUSD3, PFDN1, FITM2,
PAOX, EDN3, SPSB1, ORMDL2, KRTAP10-7, SCCPDH, MYADML, MMP11, SOD3, AASS, INHBC, CNDP2, SLC66A3, FOLH1, DUS4L, GRB10, GJB1, IL18BP, ADAMTSL5, TM4SF18, LHFPL2, KCNG4, FAM138F, GRAP, MTMR9LP,
SRARP, LOC442517, MKRN3, USH1G, EFNA1, FAM3A, TSPY1, ANP32B, ITM2A, THOC6, NTN3, RUBCNL, FLNA, DDR1, CREB3L2, KRTAP5-1, LOC100130331, ZNF621, MAP3K7, CAGE1, KMT2C, MAP4K4, ZNF146, KIR3DL1, ADGRF5P2,
ACRBP, URM1, SLC35A4, BRD7, CDK6, FERMT1, NOL8, PHF10, DNAJC15, GALP, BTBD18, LOC727916, LRRC8D, ADGRA2, OR7E36P, C21orf91, FLNC, FUT8, KRTAP13-4, MOG, MBOAT1, MT1F, MOSPD1, RCBTB1, COL4A5,
ENPP6, SLC12A9, FIS1, LILRB4, STK24, MYO1H, DNM1P46, WDR45B, COMT, ALG8, CDCA8, SNX12, S1PR5, FUCA2, PLCXD2, CLIC5, HSPA1B, HCLS1, RGMA, RASAL3, CHRNA5, ADO, CR1, SH3PXD2A, TATDN3,
CISH, LOC100131170, CALD1, SGPL1, KIR2DL4, GLIS2, MTRR, MPST, TASOR2, COA5, ZSWIM6, CPS1-IT1, FN1, RHOU, LOC390760, KANK4, NOTCH4, SP100, SPRY4, FMO5, DMXL1, NPY6RP, UNC93B1, TP53TG1, LINC00632,
P2RX7, TMEM144, LAP3, TMCC3, KRT17P5, PLGRKT, RNF130, TGFBR2, MYOT, CARHSP1, CARD10, MRPS18B, KRTAP11-1, IFNA16, DEFB128, FOXN2, GLDN, NPC1, MSTO1, SCAMP1-AS1, SLC6A12, SEL1L2, NKX6-1, VAMP8, TRAM2-AS1,
EPHB2, TAAR8, GNRHR, MAP3K11, OLIG2, SEPTIN4, ELMOD3, SLC35G3, ZNF271P, FBXL7, DOHH, FYCO1, PPP1R12B, USP40, NIPA1, DAB2, SNX24, IGSF11, SWSAP1, STGC3, BORCS5, TSEN15, REST, GARIN1A, GDPD4,
ACTA2, ANKRD40CL, STARD7, CBFB, RAD51B, ECE1, SELENOP, FAM107B, LINC01126, HHATL, TCF7, LDB3, MYBBP1A, FAM163A, SAMD4A, SF3B4, ZNF189, LITATS1, KIF13B, ANGPT4, RRN3P2, CA2, PRSS36, POMGNT1, TSPAN15,
IPO13, TCIRG1, GCM1, HOXD8, SEMA3B, ITGA5, LINC03122, ITCH, DND1, CCR5, LRRFIP2, PTPDC1, PRR5L, LMO2, PLAU, CMTR2, MOB3B, CNTN2, DIP2B, SOX17, GAB4, CAT, ITGA8, ARHGEF10, OTUD7A,
FAM238B, PSMG2, DACT3, TLCD2, LGALS4, KRTAP5-11, ANXA4, ADAM7, PFDN2, LIMS1, CNP, PPP2R3A, TMEM87A, SAMSN1, TJP1, ANKRD22, GATM, JAKMIP3, SLC8B1, C11orf42, SPG11, GPD1, GPR62, HOXB7, SOS2,
BBS9, DOCK5, CLIP2, MRM1, CKMT2, TROAP, GBP4, RO60, ACTB, NCBP3, BAZ1A, PCDHB19P, MBP, SAP30, HACL2, CFAP221, EGLN3, CDK5RAP2, HMGCS2, SMARCD1, EFHD1, SHTN1, ETFBKMT, ABHD17B, ITPKB,
LINC00339, AFAP1L1, XIRP2, TMEM230, SLC13A3, FXYD4, ZHX2, IFI30, PLS3, NBPF4, C8orf74, IL1R1, CLDN15, KREMEN2, LRRC58, NKX2-2, NPC2, PEDS1, GTF3A, RHBDL2, OR4F3, HTR3C, LYAR, KTN1, CCDC90B,
ACOT11, ITGB1, LINC02914, LAMP2, EMC2, ITIH1, CLIC3, NKX3-1, HLA-E, TAF11, TLR3, SPATA6, CXCL16, EMP2, SNHG32, CCDC88A, CRIPTO3, NAPSB, NHLRC3, CST7, BBX, UFL1, TDH, PLCD3, MMRN2,
KLK15, SYNE3, SPOCK3, SCD5, TMEM256, HCP5, DNAJC6, LMTK1, GNG11, CDKN2A-AS1, CX3CR1, TBC1D9B, PLEKHB1, MSLNL, ZFP36, CIMIP7, PHLPP1, B3GNT6, COL9A2, IL12RB1, NR1I3, ADH1C, PITX2, TBC1D22A, ELOVL6,
LINC00471, PLA2G4F, CD300C, F11, OR2M7, CREB5, GPRC5B, EMILIN1, RAP1A, ELOVL1, CASC3, GZMM, NCAM1, CLEC14A, TMEM123, PPP1R3E, LRRC15, SLC35D2, TPM2, FAM171A1, PUM3, OTULINL, OR6C74, OR1F2P, PRUNE2,
EPCIP-AS1, TBC1D15, UQCC3, DCT, ADAP1, LOC644422, PRIMA1, DPY19L2P3, C2CD4D, CBR1, PIR, OR2L2, APOD, GALK2, C7, CTSV, NLRP9, SYNGR2, TNS1, UACA, ABHD16B, RHOA, KRTAP5-2, TMEM89, PMEL,
RCC2, ROBO4, ZNF474, ITGB3, HAPLN2, SYNM, LITAF, CACNG5, CTNNA3, SPRING1, TAPT1-AS1, TGFB3, RTKN, GIGYF2, SNX29P2, SPPL2A, COX6A1, SMG9, PPP2R3B, MYH3, CNOT11, SSTR4, MRPL50, FOLH1B, SAA2,
ZNF311, APIP, SLC22A15, DICER1-AS1, ASPRV1, DST, LRMDA, SLC7A1, CD82, COLGALT2, USP17L25, ACYP2, SPOUT1, SCAMP2, ITGA2, NCAPH, DNAJC27, DCTN5, CDC14B, C1QL4, GTF2H2B, TALDO1, SPATA13, HSDL2, B3GNT9,
SP110, SNAP23, RAB30, CD19, TYW3, PRELID3B, MGAT5, TTLL11, CGAS, MRAP, S100A11, TRIM59, PEAR1, TMEM38B, FAM184B, EDN1, WDR55, SMOC2, UBE2R2, DUSP22, GNL2, CLIC4, CCDC70, PATL2, WASHC2C,
MIR646HG, ACAN, GNG7, C12orf76, NDUFA3, TFEC, RHOG, CNN2, MYL9, SLC24A1, B2M, NSL1, TNMD, SPOCD1, FRMD5, IL27, ZNF668
